Organism: Homo sapiens
Source: KEA3, STRING.bind library
Content: physical partners from STRING

Interacting proteins (48):
- ACOT2 (acyl-CoA thioesterase 2)
- AURKA (aurora kinase A)
- AURKB (aurora kinase B)
- AURKC (aurora kinase C)
- BIRC5 (baculoviral IAP repeat containing 5)
- BUB1 (BUB1 mitotic checkpoint serine/threonine kinase)
- BUB1B (BUB1 mitotic checkpoint serine/threonine kinase B)
- BUB3 (BUB3 mitotic checkpoint protein)
- CDC14A (cell division cycle 14A)
- CDC14B (cell division cycle 14B)
- CDKN3 (cyclin dependent kinase inhibitor 3)
- CENPE (centromere protein E)
- CENPI (centromere protein I)
- CKAP5 (cytoskeleton associated protein 5)
- DUSP23 (dual specificity phosphatase 23)
- DVL2 (dishevelled segment polarity protein 2)
- FOXO1 (forkhead box O1)
- KIF11 (kinesin family member 11)
- KIF18A (kinesin family member 18A)
- KIF18B (kinesin family member 18B)
- KIF19 (kinesin family member 19)
- KIF22 (kinesin family member 22)
- KIFC1 (kinesin family member C1)
- KIFC3 (kinesin family member C3)
- KNTC1 (kinetochore associated 1)
- MAD1L1 (mitotic arrest deficient 1 like 1)
- MAD2L1 (mitotic arrest deficient 2 like 1)
- NCAPD2 (non-SMC condensin I complex subunit D2)
- NDC80 (NDC80 kinetochore complex component)
- NUF2 (NUF2 component of NDC80 kinetochore complex)
- PLK1 (polo like kinase 1)
- PLK2 (polo like kinase 2)
- PLK3 (polo like kinase 3)
- PLK4 (polo like kinase 4)
- PLK5 (polo like kinase 5 (inactive))
- PPP1CA (protein phosphatase 1 catalytic subunit alpha)
- PPP1CB (protein phosphatase 1 catalytic subunit beta)
- PPP1CC (protein phosphatase 1 catalytic subunit gamma)
- PTPDC1 (protein tyrosine phosphatase domain containing 1)
- RAD21 (RAD21 cohesin complex component)
- RAD21L1 (RAD21 cohesin complex component like 1)
- RAD51 (RAD51 recombinase)
- REC8 (REC8 meiotic cohesin complex component)
- SMAD4 (SMAD family member 4)
- SMC2 (structural maintenance of chromosomes 2)
- SPC25 (SPC25 component of NDC80 kinetochore complex)
- TP53 (tumor protein p53)
- ZW10 (zw10 kinetochore protein)

Kinase: TTK (TTK protein kinase)
